Organism: Homo sapiens
Source: miEAA, GO Annotations indirect mature

microRNAs (306):
hsa-miR-4649-5p, hsa-miR-432-3p, hsa-miR-885-5p, hsa-miR-193a-5p, hsa-miR-17-5p, hsa-miR-548ac, hsa-miR-548ap-3p, hsa-miR-548ab, hsa-miR-4756-5p, hsa-miR-559, hsa-miR-510-3p, hsa-miR-153-3p, hsa-miR-548aq-3p, hsa-miR-508-5p, hsa-miR-548w, hsa-miR-548t-3p, hsa-miR-4306, hsa-miR-4445-3p, hsa-miR-30d-5p, hsa-miR-548i, hsa-miR-486-5p, hsa-miR-7152-5p, hsa-miR-548h-3p, hsa-miR-1265, hsa-miR-6728-3p,
hsa-miR-5583-5p, hsa-miR-548ay-5p, hsa-miR-6836-3p, hsa-miR-6860, hsa-miR-3929, hsa-miR-1255a, hsa-miR-3921, hsa-miR-6512-3p, hsa-miR-940, hsa-miR-6729-5p, hsa-miR-4697-5p, hsa-miR-548aj-3p, hsa-miR-203a-3p, hsa-miR-939-3p, hsa-miR-4695-3p, hsa-miR-514b-3p, hsa-miR-3976, hsa-miR-623, hsa-miR-3692-3p, hsa-miR-6817-3p, hsa-miR-200c-3p, hsa-miR-548am-5p, hsa-miR-335-3p, hsa-miR-3912-5p, hsa-miR-6774-5p,
hsa-miR-19b-3p, hsa-miR-6849-3p, hsa-miR-5586-3p, hsa-miR-6869-5p, hsa-miR-4478, hsa-miR-6781-3p, hsa-miR-3667-3p, hsa-miR-4724-5p, hsa-miR-7106-5p, hsa-miR-548aq-5p, hsa-miR-4766-5p, hsa-miR-548n, hsa-miR-30c-5p, hsa-miR-548al, hsa-miR-6849-5p, hsa-miR-4319, hsa-miR-642a-5p, hsa-miR-6740-5p, hsa-miR-301b-5p, hsa-miR-548d-3p, hsa-miR-548j-5p, hsa-miR-4270, hsa-miR-665, hsa-miR-605-5p, hsa-miR-548ap-5p,
hsa-miR-6720-5p, hsa-miR-548ae-3p, hsa-miR-664a-5p, hsa-miR-26b-5p, hsa-miR-499b-5p, hsa-miR-877-3p, hsa-miR-548am-3p, hsa-miR-548o-5p, hsa-miR-7160-5p, hsa-miR-6743-5p, hsa-miR-6873-3p, hsa-miR-548au-5p, hsa-miR-548j-3p, hsa-miR-410-3p, hsa-miR-33b-5p, hsa-miR-3152-5p, hsa-miR-548bb-3p, hsa-miR-30a-5p, hsa-miR-4301, hsa-miR-371a-5p, hsa-miR-144-3p, hsa-miR-365a-3p, hsa-miR-1321, hsa-miR-486-3p, hsa-miR-744-5p,
hsa-miR-302b-5p, hsa-miR-502-5p, hsa-miR-324-3p, hsa-miR-3064-5p, hsa-miR-1227-3p, hsa-miR-5006-3p, hsa-miR-129-5p, hsa-miR-635, hsa-miR-4688, hsa-miR-302d-5p, hsa-miR-1237-5p, hsa-miR-548as-5p, hsa-miR-6808-5p, hsa-miR-4446-5p, hsa-miR-16-5p, hsa-miR-371b-5p, hsa-miR-8068, hsa-miR-192-5p, hsa-miR-20a-3p, hsa-miR-664b-3p, hsa-miR-4668-3p, hsa-miR-548ah-3p, hsa-miR-365b-3p, hsa-miR-149-5p, hsa-miR-629-5p,
hsa-miR-582-5p, hsa-miR-3613-3p, hsa-miR-423-5p, hsa-miR-4653-3p, hsa-miR-548a-5p, hsa-miR-514a-3p, hsa-miR-340-3p, hsa-miR-3123, hsa-miR-3156-3p, hsa-miR-6839-3p, hsa-miR-562, hsa-miR-6827-3p, hsa-miR-4793-5p, hsa-miR-6775-5p, hsa-miR-500b-3p, hsa-miR-5003-5p, hsa-miR-212-5p, hsa-miR-212-3p, hsa-miR-3189-3p, hsa-miR-1236-3p, hsa-miR-5186, hsa-miR-513c-3p, hsa-miR-494-3p, hsa-miR-1292-3p, hsa-miR-6514-5p,
hsa-miR-6754-5p, hsa-miR-4794, hsa-miR-1279, hsa-miR-1827, hsa-miR-362-5p, hsa-miR-191-5p, hsa-miR-372-5p, hsa-miR-106b-5p, hsa-miR-181a-2-3p, hsa-miR-93-5p, hsa-miR-6758-5p, hsa-miR-766-3p, hsa-miR-4273, hsa-miR-185-5p, hsa-miR-33a-3p, hsa-miR-1285-3p, hsa-miR-4755-5p, hsa-miR-6734-3p, hsa-miR-215-5p, hsa-miR-548ad-5p, hsa-miR-6893-5p, hsa-miR-4677-5p, hsa-miR-155-3p, hsa-miR-101-3p, hsa-miR-373-5p,
hsa-miR-548ae-5p, hsa-miR-4423-5p, hsa-miR-3685, hsa-miR-7849-3p, hsa-miR-21-5p, hsa-miR-766-5p, hsa-miR-122b-5p, hsa-miR-5006-5p, hsa-miR-4712-3p, hsa-miR-579-3p, hsa-miR-198, hsa-miR-6856-5p, hsa-miR-7703, hsa-miR-612, hsa-miR-4784, hsa-miR-4727-3p, hsa-miR-570-3p, hsa-miR-5090, hsa-miR-6805-5p, hsa-miR-496, hsa-miR-4279, hsa-miR-548c-3p, hsa-miR-4645-5p, hsa-miR-2117, hsa-miR-320a-3p,
hsa-miR-548ar-5p, hsa-miR-204-5p, hsa-miR-548bb-5p, hsa-miR-498-5p, hsa-miR-6787-3p, hsa-miR-1207-5p, hsa-miR-30e-5p, hsa-miR-548c-5p, hsa-miR-188-3p, hsa-miR-4441, hsa-miR-483-3p, hsa-miR-4755-3p, hsa-miR-6777-3p, hsa-miR-5189-5p, hsa-miR-670-5p, hsa-miR-6892-3p, hsa-miR-4732-3p, hsa-miR-500b-5p, hsa-miR-6504-3p, hsa-miR-6832-3p, hsa-miR-4793-3p, hsa-miR-4644, hsa-miR-4722-5p, hsa-miR-30b-5p, hsa-miR-7156-5p,
hsa-miR-3681-5p, hsa-miR-7110-3p, hsa-miR-5696, hsa-miR-4445-5p, hsa-miR-125b-5p, hsa-miR-6884-5p, hsa-miR-539-5p, hsa-miR-4488, hsa-miR-33a-5p, hsa-miR-6504-5p, hsa-miR-345-3p, hsa-miR-6721-5p, hsa-miR-146a-3p, hsa-miR-301a-5p, hsa-miR-3151-3p, hsa-miR-661, hsa-miR-4670-3p, hsa-miR-1266-3p, hsa-miR-4482-3p, hsa-miR-2682-3p, hsa-miR-513a-3p, hsa-miR-532-3p, hsa-miR-548x-3p, hsa-miR-4641, hsa-miR-125a-5p,
hsa-miR-4507, hsa-miR-6509-3p, hsa-miR-193b-3p, hsa-miR-511-5p, hsa-miR-616-5p, hsa-miR-192-3p, hsa-miR-656-5p, hsa-miR-130b-3p, hsa-miR-6740-3p, hsa-miR-4742-3p, hsa-miR-4763-3p, hsa-miR-548aa, hsa-miR-196a-3p, hsa-miR-1255b-5p, hsa-miR-6739-3p, hsa-miR-15a-5p, hsa-miR-3150b-3p, hsa-miR-548y, hsa-miR-548z, hsa-miR-580-5p, hsa-miR-668-3p, hsa-miR-4673, hsa-miR-6888-5p, hsa-miR-3606-3p, hsa-miR-7159-3p,
hsa-miR-548az-5p, hsa-miR-8485, hsa-miR-4637, hsa-miR-4653-5p, hsa-miR-548h-5p, hsa-miR-485-5p, hsa-miR-548d-5p, hsa-miR-124-3p, hsa-miR-891b, hsa-miR-6771-3p, hsa-miR-548t-5p, hsa-miR-4764-3p, hsa-miR-548b-5p, hsa-miR-3129-3p, hsa-miR-3942-3p, hsa-miR-451a, hsa-miR-2392, hsa-miR-548ak, hsa-miR-3148, hsa-miR-3184-5p, hsa-miR-2277-5p, hsa-miR-4436b-5p, hsa-miR-3187-5p, hsa-miR-2276-5p, hsa-miR-4460,
hsa-miR-586, hsa-miR-3940-5p, hsa-miR-501-5p, hsa-miR-4649-3p, hsa-miR-4739, hsa-miR-4252

microRNA set: metanephric mesenchyme development (GO:0072075)
